Organism: Mus musculus
Source: miEAA, miRTarBase mature

microRNAs (2):
- mmu-miR-324-3p
- mmu-miR-340-5p

microRNA set: Oxsr1
